Organism: Homo sapiens
Source: Harmonizome dataset InterPro Predicted Protein Domain Annotations
Set type: protein domain
Association: protein-protein domain associations by sequence similarity to domain signatures
Measurement: association by computational motif search

Genes (11):
- ASPRV1 (aspartic peptidase retroviral like 1)
- BACE1 (beta-secretase 1)
- BACE2 (beta-secretase 2)
- CTSD (cathepsin D)
- CTSE (cathepsin E)
- LOC101929842
- NAPSA (napsin A aspartic peptidase)
- PGA4 (pepsinogen A4)
- PGA5 (pepsinogen A5)
- PGC (progastricsin)
- REN (renin)

Gene set: Aspartic peptidase, active site
Link: https://www.ebi.ac.uk/interpro/entry/IPR001969
